Organism: Mus musculus
Source: Alliance of Genome Resources curated wild-type expression
Aspect: anatomical structure

Genes expressed here (97):
- Axin2 (axin 2): (TS17, RNA in situ) PMID:21384471
- Bach2 (BTB and CNC homology, basic leucine zipper transcription factor 2): (TS17, RNA in situ) PMID:10669750
- Bambi (BMP and activin membrane-bound inhibitor): (TS17, RNA in situ) PMID:11165491
- Bin1 (bridging integrator 1): (TS17, RNA in situ) PMID:19633357
- Bmp2 (bone morphogenetic protein 2): (TS18, RNA in situ) PMID:9671585; (TS17, RNA in situ) PMID:19383632; 3 more
- Bmp4 (bone morphogenetic protein 4): (TS18, RNA in situ) PMID:23382810; (TS17, RNA in situ) PMID:17473173; 4 more
- Bmp7 (bone morphogenetic protein 7): (TS17, RNA in situ) PMID:7560881; (TS17, RNA in situ) PMID:8792608
- Cd44 (CD44 antigen): (TS17, RNA in situ) PMID:9847236; (TS17, immunohistochemistry) PMID:7507029
- Cdh1 (cadherin 1): (TS17, knock-in reporter) PMID:15673570
- Cdh2 (cadherin 2): (TS16, RNA in situ) PMID:7750650
- Cdh3 (cadherin 3): (TS17, RNA in situ) PMID:15805154
- Cdkn1a (cyclin dependent kinase inhibitor 1A): (TS17, knock-in reporter) PMID:29872106; (TS16, RNA in situ) PMID:7863329
- Chmp2a (charged multivesicular body protein 2A): (TS17, RNA in situ) PMID:37573008
- Chmp4b (charged multivesicular body protein 4B): (TS17, RNA in situ) PMID:37573008
- Chmp6 (charged multivesicular body protein 6): (TS17, RNA in situ) PMID:37573008
- Chmp7 (charged multivesicular body protein 7): (TS17, RNA in situ) PMID:37573008
- Chst11 (carbohydrate sulfotransferase 11): (TS16, RNA in situ) PMID:12351172
- Cited4 (Cbp/p300-interacting transactivator, with Glu/Asp-rich carboxy-terminal domain, 4): (TS17, RNA in situ) PMID:26238476
- Cobll1 (Cobl-like 1): (TS17, RNA in situ) PMID:14512015
- Crabp1 (cellular retinoic acid binding protein I): (TS16, RNA in situ) PMID:2556642
- Dkk1 (dickkopf WNT signaling pathway inhibitor 1): (TS17, RNA in situ) PMID:15242796
- Dlx2 (distal-less homeobox 2): (TS17, RNA in situ) PMID:9463360; (TS16, RNA in situ) PMID:8098616
- Dlx5 (distal-less homeobox 5): (TS17, knock-in reporter) PMID:23382810; (TS17, RNA in situ) PMID:10075846; 2 more
- Dlx6 (distal-less homeobox 6): (TS17, RNA in situ) PMID:23382810
- Edar (ectodysplasin-A receptor): (TS16, RNA in situ) PMID:12972005
- En1 (engrailed 1): (TS16, RNA in situ) PMID:14526104; (TS17, RNA in situ) PMID:12915301; 4 more
- Enpp1 (ectonucleotide pyrophosphatase/phosphodiesterase 1): (TS17, RNA in situ) PMID:26238476
- Esyt3 (extended synaptotagmin-like protein 3): (TS17, knock-in reporter) PMID:25486202
- Etl4 (enhancer trap locus 4): (TS17, RNA in situ) PMID:26678520; (TS17, knock-in reporter) PMID:26678520; 1 more
- Fgf17 (fibroblast growth factor 17): (TS17, RNA in situ) PMID:23633963
- Fgf4 (fibroblast growth factor 4): (TS17, RNA in situ) PMID:18067586; (TS17, RNA in situ) PMID:10662638; 22 more
- Fgf8 (fibroblast growth factor 8): (TS16, RNA in situ) PMID:12782276; (TS16, RNA in situ) PMID:7768185; 39 more
- Fgf9 (fibroblast growth factor 9): (TS17, RNA in situ) PMID:23633963
- Fndc3a (fibronectin type III domain containing 3A): (TS17, RNA in situ) PMID:30787437
- Foxn2 (forkhead box N2): (TS17, RNA in situ) PMID:12351180
- Fzd7 (frizzled class receptor 7): (TS17, RNA in situ) PMID:26238476
- Gad1 (glutamate decarboxylase 1): (TS17, RNA in situ) PMID:11178105
- Gja1 (gap junction protein, alpha 1): (TS16, immunohistochemistry) PMID:1315676; (TS17, RNA in situ) PMID:9438343; 2 more
- Hgs (HGF-regulated tyrosine kinase substrate): (TS17, RNA in situ) PMID:37573008
- Hs6st1 (heparan sulfate 6-O-sulfotransferase 1): (TS16, RNA in situ) PMID:15499561
- Id1 (inhibitor of DNA binding 1, HLH protein): (TS16, RNA in situ) PMID:8405673
- Igfbp2 (insulin-like growth factor binding protein 2): (TS16, RNA in situ) PMID:10926090
- Igfbp5 (insulin-like growth factor binding protein 5): (TS17, RNA in situ) PMID:9685224
- Ist1 (IST1 factor associated with ESCRT-III): (TS17, RNA in situ) PMID:37573008
- Itga4 (integrin alpha 4): (TS18, immunohistochemistry) PMID:9758701
- Itga6 (integrin alpha 6): (TS17, immunohistochemistry) PMID:10433923
- Itgb1 (integrin beta 1 (fibronectin receptor beta)): (TS17, immunohistochemistry) PMID:10433923
- Jag2 (jagged 2): (TS16, RNA in situ) PMID:9716668; (TS16, RNA in situ) PMID:9338782; 1 more
- Kirrel3 (kirre like nephrin family adhesion molecule 3): (TS17, RNA in situ) PMID:22205279
- Klf4 (Kruppel-like transcription factor 4 (gut)): (TS17, RNA in situ) PMID:11741941
- Kremen1 (kringle containing transmembrane protein 1): (TS17, RNA in situ) PMID:11267660
- Lbh (limb-bud and heart): (TS17, RNA in situ) PMID:11336496
- Lmx1b (LIM homeobox transcription factor 1 beta): (TS17, RNA in situ) PMID:18067586
- Lrp4 (low density lipoprotein receptor-related protein 4): (TS17, RNA in situ) PMID:16207730
- Lrrk2 (leucine-rich repeat kinase 2): (TS17, RNA in situ) PMID:20403420
- Lrrtm1 (leucine rich repeat transmembrane neuronal 1): (TS16, RNA in situ) PMID:16860615; (TS18, RNA in situ) PMID:16860615
- Mbnl1 (muscleblind like splicing regulator 1): (TS17, RNA in situ) PMID:12915312
- Msx1 (msh homeobox 1): (TS17, RNA in situ) PMID:9106164; (TS17, knock-in reporter) PMID:23382810; 1 more
- Msx2 (msh homeobox 2): (TS16, RNA in situ) PMID:14526104; (TS17, knock-in reporter) PMID:23382810; 5 more
- Notum (notum palmitoleoyl-protein carboxylesterase): (TS17, RNA in situ) PMID:34254395
- Pam (peptidylglycine alpha-amidating monooxygenase): (TS17, RNA in situ) PMID:26238476
- Patz1 (POZ (BTB) and AT hook containing zinc finger 1): (TS17, RNA in situ) PMID:10669750
- Pdcd6ip (programmed cell death 6 interacting protein): (TS17, RNA in situ) PMID:37573008
- Pdgfra (platelet derived growth factor receptor, alpha polypeptide): (TS17, immunohistochemistry) PMID:9199674; (TS17, RNA in situ) PMID:8806824
- Peg3 (paternally expressed 3): (TS18, RNA in situ) PMID:21709251
- Perp (PERP, TP53 apoptosis effector): (TS17, RNA in situ) PMID:15797384
- Plpp3 (phospholipid phosphatase 3): (TS18, immunohistochemistry) PMID:19123136; (TS18, knock-in reporter) PMID:19123136
- Ptch1 (patched 1): (TS18, RNA in situ) PMID:12351180; (TS17, RNA in situ) PMID:18067586; 1 more
- Ptch2 (patched 2): (TS18, knock-in reporter) PMID:25448692
- Ptma (prothymosin alpha): (TS17, RNA in situ) PMID:7851522
- Rai1 (retinoic acid induced 1): (TS17, knock-in reporter) PMID:15746153
- Rspo2 (R-spondin 2): (TS17, RNA in situ) PMID:17035101; (TS17, RNA in situ) PMID:17904116; 2 more
- Satb2 (special AT-rich sequence binding protein 2): (TS17, RNA in situ) PMID:21089028
- Shh (sonic hedgehog signaling molecule): (TS17, RNA in situ) PMID:18067586
- Sik1 (salt inducible kinase 1): (TS17, RNA in situ) PMID:12466854
- Snai2 (snail family zinc finger 2): (TS17, RNA in situ) PMID:9671584
- Sp6 (trans-acting transcription factor 6): (TS17, RNA in situ) PMID:14551215
- Sp8 (trans-acting transcription factor 8): (TS17, RNA in situ) PMID:14526104; (TS17, RNA in situ) PMID:15358670
- Spry4 (sprouty RTK signaling antagonist 4): (TS18, knock-in reporter) PMID:29964027
- Tbx3 (T-box 3): (TS17, RNA in situ) PMID:23633963; (TS17, RNA in situ) PMID:8798150
- Tnfrsf19 (tumor necrosis factor receptor superfamily, member 19): (TS16, RNA in situ) PMID:12972005
- Trp63 (transformation related protein 63): (TS17, RNA in situ) PMID:14526104; (TS17, RNA in situ) PMID:21042780; 2 more
- Tshz1 (teashirt zinc finger family member 1): (TS17, RNA in situ) PMID:11668608
- Unc5b (unc-5 netrin receptor B): (TS17, RNA in situ) PMID:12351186
- Vps25 (vacuolar protein sorting 25): (TS17, RNA in situ) PMID:37573008
- Vps36 (vacuolar protein sorting 36): (TS17, RNA in situ) PMID:37573008
- Vps37a (vacuolar protein sorting 37A): (TS17, RNA in situ) PMID:37573008
- Vps4a (vacuolar protein sorting 4A): (TS17, RNA in situ) PMID:37573008
- Wnt10a (WNT family member 10A): (TS17, RNA in situ) PMID:19185060; (TS17, RNA in situ) PMID:15789446
- Wnt10b (WNT family member 10B): (TS17, RNA in situ) PMID:7547479
- Wnt11 (WNT family member 11): (TS17, RNA in situ) PMID:8951078; (TS17, RNA in situ) PMID:19185060
- Wnt5a (WNT family member 5A): (TS16, RNA in situ) PMID:2279700; (TS17, RNA in situ) PMID:19185060
- Wnt6 (WNT family member 6): (TS17, RNA in situ) PMID:19185060
- Wnt7a (WNT family member 7A): (TS17, RNA in situ) PMID:18067586
- Zbtb7a (zinc finger and BTB domain containing 7a): (TS16, RNA in situ) PMID:9927193
- Zfp503 (zinc finger protein 503): (TS17, RNA in situ) PMID:18351672
- Zfp704 (zinc finger protein 704): (TS17, knock-in reporter) PMID:17693064

Structure: forelimb bud apical ectodermal ridge
Identifier: EMAPA:16778
Parent terms: is a apical ectodermal ridge; part of forelimb bud ectoderm
